Organism: Homo sapiens
Source: Harmonizome dataset GeneSigDB Published Gene Signatures
Set type: PubMedID
Association: gene-PubMedID associations by PubMedID of publication reporting gene signature
Measurement: association by data aggregation

Genes (49):
ANK1 C14orf132 CD28 CDCA7 CDO1 CHN1 CTLA4 DUSP4 EPHA4 ESYT2 FKBP5 GPR171 GTSF1 HACD1 IGFL2 IKZF2 IL32 ITGB1 KIR3DL2 KLHL42 LDLRAD4 LRATD2 MAGED4 NEDD4L PASK
PEG10 PGM2L1 PKIA PLEC PLS3 PPP2R5C RAB25 RDH10 SGCE SOCS3 ST6GALNAC1 ST8SIA1 STAM SUN1 TIAM1 TIGIT TNFSF11 TOB1 TOX TPO TPR TRIB2 TSPAN2 TWIST1

Set: 18033314-SuppTable3
Study: PMID:18033314
Link: http://genesigdb.org/genesigdb/signaturedetail.jsp?signatureId=18033314-SuppTable3
